# hsa-miR-597

Organism: Homo sapiens
Source: Harmonizome dataset TargetScan Predicted Conserved microRNA Targets
Set type: microRNA
Association: target gene-microRNA associations predicted using conserved miRNA seed sequences
Measurement: association by computational motif search

microRNA 597. microRNAs (miRNAs) are short (20-24 nt) non-coding RNAs that are involved in post-transcriptional regulation of gene expression in multicellular organisms by affecting both the stability and translation of mRNAs. miRNAs are transcribed by RNA polymerase II as part of capped and polyadenylated primary transcripts (pri-miRNAs) that can be either protein-coding or non-coding. The primary transcript is cleaved by the Drosha ribonuclease III enzyme to produce an approximately 70-nt stem-loop precursor miRNA (pre-miRNA), which is further cleaved by the cytoplasmic Dicer ribonuclease to generate the mature miRNA and antisense miRNA star (miRNA*) products. The mature miRNA is incorporated into a RNA-induced silencing complex (RISC), which recognizes target mRNAs through imperfect base pairing with the miRNA and most commonly results in translational inhibition or destabilization of the target mRNA. The RefSeq represents the predicted microRNA stem-loop. [provided by RefSeq, Sep 2009] (NCBI Entrez Gene Database, 693182)

Genes (158):
TEAD1 G3BP2 ORAI1 SRSF3 DDX6 FUT8 ARHGEF4 PTBP1 ACVR2B DCAF12 FOXK2 LARP4 ZNF19 PWWP2A GPR158 GJB7 GEMIN8 PGRMC1 TLX1 EIF4E3 MBD1 TMEM87A PHKA2 GAB2 DENND2D
FNDC5 ASIC2 AGFG2 VEGFB HEG1 SRRM4 PAX2 DPP3 SP1 HSPA5 FOXF1 PRKD3 ARRB1 MLEC DLAT GLYR1 THRA SPRY1 NT5C2 TADA2B FGF14 GNG4 ETNK1 ABCA1 IDE
HYCC2 TIAL1 SGK1 IRS1 RCHY1 BARX1 ZMYND11 CSNK1D ATXN7 SFN RPRM SRSF1 ATP8B2 WWC2 KAT6B ANO6 SLC8A1 USP47 TMEM185B SLA IPO9 NEGR1 COL8A2 PIP4K2B PTPRD
ZNF292 ARHGAP42 GPR107 STX16 FOXO3 GDF11 PPME1 LMO3 NFIB RBM15B MTMR14 ZDHHC15 CERS6 NRK TAB2 MTDH ZNF706 RER1 STAMBP GOLGA1 ATP9A STAM SPAG9 B4GALNT1 FERMT1
NRXN3 QTMAN BCL11B NRP2 LANCL2 NTN1 CTNNB1 KLF3 MYT1L ENAH OLA1 TARBP2 UBE2G1 PLXNA2 ACVR2A RASSF3 STUM ARHGAP23 CPLX2 RPS6KA3 SARM1 APBB2 AGO1 GALNT2 ARL3
PTPRJ BRWD1 RBMS3 OSM IGF1R PLCXD3 TNKS ZNF516 E2F2 AKAP13 PDE4D UBE2K SHE RUNX1T1 ZC3H12C MED1 ANK3 PHIP ZC3H12B MARCHF3 LAMC1 ZCCHC24 ZCCHC14 METTL8 HLF
DYRK1A GPC6 CPPED1 MAFG CLCN5 CBX5 RBM8A LARP1

Link: http://www.targetscan.org/cgi-bin/targetscan/vert_70/targetscan.cgi?mirg=hsa-miR-597
